# plasma membrane tubulation (GO:0097320)

Organism: Homo sapiens
Source: miEAA, GO Annotations indirect mature

microRNAs (291):
hsa-let-7d-5p, hsa-miR-1-3p, hsa-miR-100-3p, hsa-miR-106a-5p, hsa-miR-106b-5p, hsa-miR-1178-5p, hsa-miR-1184, hsa-miR-1207-5p, hsa-miR-1227-3p, hsa-miR-124-3p, hsa-miR-1258, hsa-miR-1273h-5p, hsa-miR-1283, hsa-miR-1286, hsa-miR-129-1-3p, hsa-miR-129-2-3p, hsa-miR-1292-3p, hsa-miR-1293, hsa-miR-1301-3p, hsa-miR-1305, hsa-miR-133a-3p, hsa-miR-136-5p, hsa-miR-141-5p, hsa-miR-142-3p, hsa-miR-144-3p,
hsa-miR-149-5p, hsa-miR-155-5p, hsa-miR-16-5p, hsa-miR-17-5p, hsa-miR-1827, hsa-miR-184, hsa-miR-188-5p, hsa-miR-1908-5p, hsa-miR-1909-3p, hsa-miR-1910-3p, hsa-miR-1910-5p, hsa-miR-1915-3p, hsa-miR-192-3p, hsa-miR-193b-3p, hsa-miR-196a-5p, hsa-miR-196b-5p, hsa-miR-197-3p, hsa-miR-204-5p, hsa-miR-20a-5p, hsa-miR-20b-3p, hsa-miR-20b-5p, hsa-miR-210-3p, hsa-miR-211-5p, hsa-miR-2113, hsa-miR-2114-5p,
hsa-miR-2115-3p, hsa-miR-214-5p, hsa-miR-2278, hsa-miR-2355-5p, hsa-miR-2392, hsa-miR-24-3p, hsa-miR-2467-3p, hsa-miR-2467-5p, hsa-miR-2681-5p, hsa-miR-298, hsa-miR-30b-3p, hsa-miR-30c-1-3p, hsa-miR-30c-2-3p, hsa-miR-3119, hsa-miR-3120-3p, hsa-miR-3122, hsa-miR-3124-3p, hsa-miR-3136-5p, hsa-miR-3140-5p, hsa-miR-3152-5p, hsa-miR-3154, hsa-miR-3160-3p, hsa-miR-3165, hsa-miR-3179, hsa-miR-3185,
hsa-miR-3188, hsa-miR-3190-3p, hsa-miR-3202, hsa-miR-329-3p, hsa-miR-329-5p, hsa-miR-335-3p, hsa-miR-335-5p, hsa-miR-339-5p, hsa-miR-345-3p, hsa-miR-34b-3p, hsa-miR-3609, hsa-miR-361-5p, hsa-miR-3612, hsa-miR-3614-5p, hsa-miR-362-3p, hsa-miR-363-5p, hsa-miR-3679-3p, hsa-miR-3681-5p, hsa-miR-3689a-3p, hsa-miR-3689b-3p, hsa-miR-3689c, hsa-miR-3691-5p, hsa-miR-3714, hsa-miR-376c-3p, hsa-miR-378a-5p,
hsa-miR-383-3p, hsa-miR-383-5p, hsa-miR-3910, hsa-miR-3913-5p, hsa-miR-3938, hsa-miR-3941, hsa-miR-3942-5p, hsa-miR-3975, hsa-miR-423-3p, hsa-miR-423-5p, hsa-miR-4252, hsa-miR-4257, hsa-miR-4258, hsa-miR-4264, hsa-miR-4281, hsa-miR-4284, hsa-miR-4294, hsa-miR-4303, hsa-miR-4325, hsa-miR-4433a-3p, hsa-miR-4433b-3p, hsa-miR-4436b-3p, hsa-miR-4439, hsa-miR-4446-5p, hsa-miR-4455,
hsa-miR-4468, hsa-miR-4476, hsa-miR-4483, hsa-miR-4487, hsa-miR-4495, hsa-miR-4496, hsa-miR-450a-1-3p, hsa-miR-4513, hsa-miR-4519, hsa-miR-4524a-3p, hsa-miR-4528, hsa-miR-4533, hsa-miR-455-3p, hsa-miR-4632-5p, hsa-miR-4649-3p, hsa-miR-4651, hsa-miR-4663, hsa-miR-4668-5p, hsa-miR-4680-3p, hsa-miR-4682, hsa-miR-4685-5p, hsa-miR-4686, hsa-miR-4691-5p, hsa-miR-4703-5p, hsa-miR-4715-3p,
hsa-miR-4722-5p, hsa-miR-4755-5p, hsa-miR-4762-3p, hsa-miR-4763-3p, hsa-miR-4768-3p, hsa-miR-4774-3p, hsa-miR-4776-3p, hsa-miR-4783-5p, hsa-miR-4786-5p, hsa-miR-4797-3p, hsa-miR-485-5p, hsa-miR-5006-3p, hsa-miR-5010-3p, hsa-miR-505-3p, hsa-miR-506-3p, hsa-miR-507, hsa-miR-5088-3p, hsa-miR-5193, hsa-miR-5197-3p, hsa-miR-519a-3p, hsa-miR-519b-3p, hsa-miR-519c-3p, hsa-miR-519d-3p, hsa-miR-520d-5p, hsa-miR-520g-3p,
hsa-miR-520h, hsa-miR-524-5p, hsa-miR-526b-3p, hsa-miR-545-3p, hsa-miR-548ah-5p, hsa-miR-548av-3p, hsa-miR-548az-5p, hsa-miR-548e-5p, hsa-miR-548g-3p, hsa-miR-548n, hsa-miR-548t-5p, hsa-miR-548u, hsa-miR-557, hsa-miR-558, hsa-miR-5588-3p, hsa-miR-5589-3p, hsa-miR-561-3p, hsa-miR-564, hsa-miR-5694, hsa-miR-590-3p, hsa-miR-603, hsa-miR-608, hsa-miR-6085, hsa-miR-609, hsa-miR-6124,
hsa-miR-6132, hsa-miR-6165, hsa-miR-623, hsa-miR-627-3p, hsa-miR-650, hsa-miR-6500-3p, hsa-miR-6502-3p, hsa-miR-651-5p, hsa-miR-6510-5p, hsa-miR-6511a-5p, hsa-miR-6513-5p, hsa-miR-6514-3p, hsa-miR-6516-5p, hsa-miR-655-5p, hsa-miR-660-3p, hsa-miR-663a, hsa-miR-6721-5p, hsa-miR-6722-3p, hsa-miR-6731-5p, hsa-miR-6732-5p, hsa-miR-6735-5p, hsa-miR-6745, hsa-miR-6749-3p, hsa-miR-6753-3p, hsa-miR-6757-3p,
hsa-miR-6764-5p, hsa-miR-6772-5p, hsa-miR-6774-5p, hsa-miR-6776-5p, hsa-miR-6779-5p, hsa-miR-6780a-5p, hsa-miR-6787-5p, hsa-miR-6788-5p, hsa-miR-6792-3p, hsa-miR-6793-3p, hsa-miR-6801-5p, hsa-miR-6808-5p, hsa-miR-6811-3p, hsa-miR-6813-5p, hsa-miR-6825-5p, hsa-miR-6828-5p, hsa-miR-6836-3p, hsa-miR-6836-5p, hsa-miR-6837-5p, hsa-miR-6847-3p, hsa-miR-6847-5p, hsa-miR-6849-5p, hsa-miR-6855-3p, hsa-miR-6857-3p, hsa-miR-6866-3p,
hsa-miR-6876-5p, hsa-miR-6879-5p, hsa-miR-6880-5p, hsa-miR-6882-5p, hsa-miR-6883-3p, hsa-miR-6884-3p, hsa-miR-6884-5p, hsa-miR-6886-3p, hsa-miR-6893-5p, hsa-miR-6894-5p, hsa-miR-7-5p, hsa-miR-7106-5p, hsa-miR-7107-3p, hsa-miR-7154-3p, hsa-miR-7156-3p, hsa-miR-7160-5p, hsa-miR-7161-5p, hsa-miR-7162-3p, hsa-miR-7515, hsa-miR-765, hsa-miR-766-5p, hsa-miR-7703, hsa-miR-7843-5p, hsa-miR-7846-3p, hsa-miR-7847-3p,
hsa-miR-7977, hsa-miR-8062, hsa-miR-8071, hsa-miR-8077, hsa-miR-8087, hsa-miR-8485, hsa-miR-873-5p, hsa-miR-887-5p, hsa-miR-891a-3p, hsa-miR-92a-3p, hsa-miR-93-3p, hsa-miR-93-5p, hsa-miR-940, hsa-miR-9500, hsa-miR-98-5p, hsa-miR-99a-5p
